# TORC2 complex

Organism: Gallus gallus
Source: Gene Ontology annotations
Aspect: cellular component
Evidence codes: IBA biological aspect of ancestor; IEA electronic annotation; ISS sequence or structural similarity

A protein complex that contains at least TOR (target of rapamycin) and Rictor (rapamycin-insensitive companion of TOR), or orthologs of, in complex with other signaling components. Mediates the phosphorylation and activation of PKB (also called AKT). In Saccharomyces, the complex contains Avo1p, Avo2p, Tsc11p, Lst8p, Bit61p, Slm1p, Slm2p, and Tor2p.

Genes annotated directly (9):
- TTI1 (TELO2 interacting protein 1): part of, IEA
- PRR5L (proline rich 5 like): part of, IBA; IEA
- SESN3 (sestrin 3): colocalizes with, IEA
- PRR5 (proline rich 5): part of, IBA; IEA
- SESN2 (sestrin 2): colocalizes with, IEA
- MAPKAP1 (mitogen-activated protein kinase associated protein 1): part of, IEA; ISS; IBA
- RICTOR (RPTOR independent companion of MTOR complex 2): part of, IEA
- MLST8 (MTOR associated protein, LST8 homolog): part of, IEA; IBA
- MTOR (mechanistic target of rapamycin): part of, IBA; IEA

Identifier: GO:0031932
Synonyms: rapamycin and nutrient-insensitive TOR complex; TOR complex 2; TORC 2 complex; TORC2
Parent terms: is a TOR complex
